# regulation of thalamus size (GO:0090067)

Organism: Homo sapiens
Source: miEAA, GO Annotations indirect mature

microRNAs (76):
hsa-miR-106a-5p, hsa-miR-106b-5p, hsa-miR-1184, hsa-miR-1205, hsa-miR-1237-3p, hsa-miR-1264, hsa-miR-1343-5p, hsa-miR-135a-5p, hsa-miR-141-5p, hsa-miR-142-5p, hsa-miR-150-5p, hsa-miR-16-5p, hsa-miR-17-3p, hsa-miR-17-5p, hsa-miR-186-3p, hsa-miR-20a-5p, hsa-miR-20b-5p, hsa-miR-24-3p, hsa-miR-2467-3p, hsa-miR-302a-3p, hsa-miR-302b-3p, hsa-miR-302c-3p, hsa-miR-302d-3p, hsa-miR-302e, hsa-miR-3130-3p,
hsa-miR-3150a-3p, hsa-miR-3158-5p, hsa-miR-3175, hsa-miR-335-5p, hsa-miR-3678-3p, hsa-miR-372-3p, hsa-miR-373-3p, hsa-miR-3934-5p, hsa-miR-4287, hsa-miR-4418, hsa-miR-4685-3p, hsa-miR-4691-5p, hsa-miR-4731-5p, hsa-miR-491-5p, hsa-miR-5088-3p, hsa-miR-5089-5p, hsa-miR-509-3-5p, hsa-miR-509-5p, hsa-miR-512-3p, hsa-miR-519d-3p, hsa-miR-520a-3p, hsa-miR-520b-3p, hsa-miR-520c-3p, hsa-miR-520d-3p, hsa-miR-520e-3p,
hsa-miR-520g-3p, hsa-miR-520h, hsa-miR-526b-3p, hsa-miR-544a, hsa-miR-552-3p, hsa-miR-5589-5p, hsa-miR-5590-3p, hsa-miR-5702, hsa-miR-619-5p, hsa-miR-6504-3p, hsa-miR-6506-5p, hsa-miR-6507-3p, hsa-miR-6749-3p, hsa-miR-6756-5p, hsa-miR-6763-5p, hsa-miR-6766-5p, hsa-miR-6792-3p, hsa-miR-6825-5p, hsa-miR-6878-5p, hsa-miR-6890-3p, hsa-miR-7151-3p, hsa-miR-7156-3p, hsa-miR-92a-2-5p, hsa-miR-93-5p, hsa-miR-937-5p,
hsa-miR-939-5p
